Organism: Rattus norvegicus
Source: Rat Genome Database disease ontology annotations
Evidence codes: ISO sequence orthology

Genes annotated directly (1):
- Dnhd1 (dynein heavy chain domain 1): ISO from OMIM; ISO from ClinVar PMID:16199547

Disease: spermatogenic failure 65
A spermatogenic failure characterized by male infertility due to asthenoteratozoospermia with severely reduced or absent progressive sperm motillity and multiple morphologic abnormalities of the flagella that has material basis in homozygous or compound heterozygous mutation in the DHND1 gene on chromosome 11p15.4.
Identifier: DOID:0112354
Synonyms: DNHD1-RELATED CONDITION; SPGF65
Parent terms: is a autosomal recessive disease; is a spermatogenic failure
